Organism: Homo sapiens
Source: Enrichr library Rummagene kinases
Set type: gene sets mined from supplementary tables of open-access papers
Resource: https://rummagene.com/

Genes (180):
AACS, ACTN1, ACVR1, ACVR1C, ADAR, ANK2, AP3M2, APC, APP, ARHGEF3, ARID1A, ARID4B, ARPC5, ATP5F1B, BAK1, BCL2L1, BCL2L2, BRCA1, BRD3, CAND1, CCDC82, CCND1, CCND2, CCND3, CCNE1,
CCNT2, CCR1, CDC25A, CDC40, CDK8, CDKN1A, CDKN1B, CDX2, CEBPA, CHD4, CHD9, CLOCK, COL1A1, CPEB4, CREB1, CRK, CSF1, CXCL12, DICER1, DSTYK, DUSP1, DUSP2, E2F1, E2F2, E2F3,
EED, EFNB1, EIF3J, ELK3, ETS1, EZH2, FAM117B, FBN2, FGA, FOS, FOSB, FSCN1, FUNDC2, FZD7, GABARAPL1, GABARAPL3, GALNT10, GJA1, GPD1, HAL, HDAC4, HERC4, HMGA1, HNF4A, HOXA5,
ICAM1, IFNG, IGF1R, IGF2, IL10, IMPDH1, INPPL1, IQGAP1, ITIH5, JARID2, JAZF1, JCHAIN, KAT2B, KCNE1, KL, KLF13, KLF4, KLF5, KRCC1, LAMC1, LIN28B, MAPK7, MAPK9, MBNL2, MCL1,
MECP2, MED1, MET, MITF, MLEC, MMP2, MRPS27, MTA2, MYCN, MYO1D, MYRF, NCOA3, NETO2, NFATC2IP, NFKBIZ, NOTCH3, NR3C2, NR4A3, NRAS, NRP2, NUMB, PGM2, PLS1, POU2F2, PPM1D,
PRDM1, PTEN, PTGS2, PTX3, RAB6B, RASA1, RAVER2, RBAK, RBL1, RDH10, RELA, RGS3, RHOC, ROCK2, RPIA, RUNX2, SELE, SFPQ, SLC16A1, SLC35F2, SLC7A11, SMAD3, SMAD4, SMYD3, SOCS1,
SOX2, SOX6, SPI1, SRF, SRGAP1, SRXN1, STAM2, STK3, STRADB, TBX19, TGFBR1, TMOD3, TNFAIP3, TP53, TRAPPC2, TRIB1, TRIM71, VCAM1, VCL, VDR, VEGFA, WEE1, WNT3A, XPO6, YES1,
YY1, ZEB1, ZEB2, ZFPM2, ZIC3

Set: PMC4872079-supp Gkw043 nar-02878-met-g-2015-File007.xls-HS-Gene Name MAP3K14
Study: PMC4872079
